Structure: ceratobranchial cartilage
Species: Danio rerio
Database: Alliance of Genome Resources curated wild-type expression
Description: Pharyngeal arch cartilage that forms the largest skeletal element of the ventral branchial arches.
Identifier: ZFA:0001516
Synonyms: ceratobranchial cartilages
Parent terms: is a pharyngeal arch cartilage; part of pharyngeal arch 3-7 skeleton
Child terms with annotated genes: ceratobranchial 2 cartilage (6); ceratobranchial 3 cartilage (6); ceratobranchial 4 cartilage (4); ceratobranchial 1 cartilage (7); ceratobranchial 5 cartilage (5)
Aspect: zebrafish anatomy

Genes expressed here (34):
- loxl3b (lysyl oxidase like 3b): (Hatching:Long-pec, RNA in situ) PMID:21244857
- atoh8 (atonal bHLH transcription factor 8): (Larval:Day 6, RNA in situ) PMID:40152384; (Larval:Day 5, RNA in situ) PMID:40152384
- cog4 (component of oligomeric golgi complex 4): (Larval:Day 5, RNA in situ) PMID:30290151
- foxe1 (forkhead box E1): (Larval:Day 4, immunohistochemistry) PMID:36994096; (Hatching:Long-pec, RNA in situ) PMID:19488987; 1 more
- pkd2l1 (polycystic kidney disease 2-like 1): (Larval:Day 4, RNA in situ) PMID:28271061; (Larval:Protruding-mouth, RNA in situ) PMID:28271061; 1 more
- dym (dymeclin): (Larval:Day 5, RNA in situ) PMID:21280149
- col10a1a (collagen, type X, alpha 1a): (Larval:Day 4, RNA in situ) PMID:30539698
- runx2b (RUNX family transcription factor 2b): (Larval:Protruding-mouth, RNA in situ) PMID:19442608; (Hatching:Long-pec, RNA in situ) PMID:23209659; 3 more
- sgms2a (sphingomyelin synthase 2a): (Larval:Day 6, RNA in situ) PMID:41143154
- pkd1a (polycystic kidney disease 1a): (Larval:Protruding-mouth, RNA in situ) PMID:28271061; (Larval:Day 4, RNA in situ) PMID:28271061; 1 more
- col11a2 (collagen, type XI, alpha 2): (Larval:Day 4, RNA in situ) PMID:30539698
- col22a1 (collagen, type XXII, alpha 1): (Larval:Protruding-mouth, RNA in situ) PMID:30541770
- wnt5b (wingless-type MMTV integration site family, member 5b): (Larval:Day 4, RNA in situ) PMID:27908786; (Larval:Day 4, RNA in situ) PMID:36070195
- col2a1a (collagen, type II, alpha 1a): (Larval:Day 5, immunohistochemistry) PMID:20226781; (Larval:Protruding-mouth, RNA in situ) PMID:30424580; 4 more
- cyp26b1 (cytochrome P450 family 26 subfamily B member 1): (Larval:Day 4, RNA in situ) PMID:18927157
- sp7 (Sp7 transcription factor): (Larval:Protruding-mouth, RNA in situ) PMID:30539698
- sox9b (SRY-box transcription factor 9b): (Larval:Day 4, RNA in situ) PMID:26030420
- nfybb (nuclear transcription factor Y, beta b): (Larval:Day 4, RNA in situ) PMID:19442608; (Larval:Days 7-13, RNA in situ) PMID:19442608
- pkd1l2b (polycystic kidney disease 1 like 2b): (Larval:Day 5, RNA in situ) PMID:28271061; (Larval:Protruding-mouth, RNA in situ) PMID:28271061; 1 more
- mustn1b (musculoskeletal, embryonic nuclear protein 1b): (Larval:Day 5, RNA in situ) PMID:27565701
- sost (sclerostin): (Larval:Protruding-mouth, RNA in situ) PMID:22575304; (Larval:Day 4, RNA in situ) PMID:22575304; 1 more
- dlx2a (distal-less homeobox 2a): (Hatching:Long-pec, RNA in situ) PMID:23209659
- barx1 (BARX homeobox 1): (Larval:Protruding-mouth, RNA in situ) PMID:18590717; (Larval:Protruding-mouth, RNA in situ) PMID:22884393
- fgfr2 (fibroblast growth factor receptor 2): (Hatching:Long-pec, RNA in situ) PMID:19488987; (Larval:Protruding-mouth, RNA in situ) PMID:19488987; 1 more
- pkd1l2a (polycystic kidney disease 1 like 2a): (Larval:Protruding-mouth, RNA in situ) PMID:28271061
- mkxa (mohawk homeobox a): (Larval:Day 4, immunohistochemistry) PMID:20014404
- clcn7 (Cl-/H+ antiporter 7): (Larval:Day 4, RNA in situ) PMID:30867839; (Larval:Protruding-mouth, RNA in situ) PMID:30867839
- uxs1 (UDP-glucuronate decarboxylase 1): (Larval:Day 5, RNA in situ) PMID:20226781
- myl2a (myosin, light chain 2a, regulatory, cardiac, slow): (Larval:Protruding-mouth, RNA in situ) PMID:29738878
- polr1c (RNA polymerase I and III subunit C): (Larval:Protruding-mouth, RNA in situ) PMID:26972049
- frk (fyn related Src family tyrosine kinase): (Larval:Day 4, RNA in situ) PMID:36070195
- pthlha (parathyroid hormone-like hormone a): (Larval:Day 6, RNA in situ) PMID:22761277
- sgms2b (sphingomyelin synthase 2b): (Larval:Day 6, RNA in situ) PMID:41143154; (Larval:Protruding-mouth, RNA in situ) PMID:41143154
- sox9a (SRY-box transcription factor 9a): (Larval:Day 4, RNA in situ) PMID:26030420; (Larval:Protruding-mouth, RNA in situ) PMID:18590717; 6 more

Further genes annotated to more specific terms (5):
gnav1, hdac4, brpf1, eif3ea, adarb1a
